Arrest Of Spermatogenesis MP:0001155
Mus musculus, Enrichr library MGI Mammalian Phenotype Level 4 2024

Set type: genes associated with a phenotype
Resource: http://www.informatics.jax.org/

Genes (96):
- Tdrd5 (tudor domain containing 5)
- Rbm5 (RNA binding motif protein 5)
- Camk4 (calcium/calmodulin-dependent protein kinase IV)
- Bsg (basigin)
- Spo11 (SPO11 initiator of meiotic double stranded breaks)
- Spag17 (sperm associated antigen 17)
- Nme5 (NME/NM23 family member 5)
- Syce3 (synaptonemal complex central element protein 3)
- Arid5b (AT-rich interaction domain 5B)
- Pafah1b2 (platelet-activating factor acetylhydrolase, isoform 1b, subunit 2)
- Pax8 (paired box 8)
- Otx1 (orthodenticle homeobox 1)
- Dmrtb1 (DMRT-like family B with proline-rich C-terminal, 1)
- Cadm1 (cell adhesion molecule 1)
- Tex12 (testis expressed 12)
- Pank2 (pantothenate kinase 2)
- Kiss1r (KISS1 receptor)
- Tssk3 (testis-specific serine kinase 3)
- DAZ1
- Tcfl5 (transcription factor-like 5 (basic helix-loop-helix))
- Fndc3a (fibronectin type III domain containing 3A)
- Hormad1 (HORMA domain containing 1)
- Celf1 (CUGBP, Elav-like family member 1)
- Rad21l (RAD21-like (S. pombe))
- Bax (BCL2-associated X protein)
- Npc1 (NPC intracellular cholesterol transporter 1)
- Mybl1 (Myb proto-oncogene like 1)
- Tsc22d3 (TSC22 domain family, member 3)
- Ak7 (adenylate kinase 7)
- Adra1b (adrenergic receptor, alpha 1b)
- Asz1 (ankyrin repeat, SAM and basic leucine zipper domain containing 1)
- Smc1b (structural maintenance of chromosomes 1B)
- Gal3st1 (galactose-3-O-sulfotransferase 1)
- Boll (boule homolog, RNA binding protein)
- CGB1
- Rfx2 (regulatory factor X, 2 (influences HLA class II expression))
- Tesmin (testis expressed metallothionein like)
- Atm (ataxia telangiectasia mutated)
- Hspa2 (heat shock protein family A (Hsp70) member 2)
- Btbd18 (BTB domain containing 18)
- Bard1 (BRCA1 associated RING domain 1)
- Septin12 (septin 12)
- Rnf17 (ring finger protein 17)
- Ret (ret proto-oncogene)
- Spata22 (spermatogenesis associated 22)
- Crem (cAMP responsive element modulator)
- Rbm46 (RNA binding motif protein 46)
- Elovl2 (ELOVL fatty acid elongase 2)
- Fancc (Fanconi anemia, complementation group C)
- Stx2 (syntaxin 2)
- Rxfp2 (relaxin/insulin-like family peptide receptor 2)
- Gnrhr (gonadotropin releasing hormone receptor)
- Pnldc1 (poly(A)-specific ribonuclease (PARN)-like domain containing 1)
- Ddx25 (DEAD box helicase 25)
- Scai (suppressor of cancer cell invasion)
- Brme1 (break repair meiotic recombinase recruitment factor 1)
- Star (steroidogenic acute regulatory protein)
- Hormad2 (HORMA domain containing 2)
- Tdrd12 (tudor domain containing 12)
- Brd7 (bromodomain containing 7)
- Clpp (caseinolytic mitochondrial matrix peptidase proteolytic subunit)
- Ybx2 (Y box protein 2)
- Aff4 (AF4/FMR2 family, member 4)
- Rad23b (RAD23 homolog B, nucleotide excision repair protein)
- CCDC169-SOHLH2
- Meiob (meiosis specific with OB domains)
- Tdrd7 (tudor domain containing 7)
- Papolb (poly (A) polymerase beta (testis specific))
- Hsf2bp (heat shock transcription factor 2 binding protein)
- Cib1 (calcium and integrin binding 1)
- Poc1a (POC1 centriolar protein A)
- Ar (androgen receptor)
- Brca1 (breast cancer 1, early onset)
- Safb (scaffold attachment factor B)
- Dhh (desert hedgehog)
- Pdgfa (platelet derived growth factor, alpha)
- DYNLT2
- Jam3 (junction adhesion molecule 3)
- Hspbp1 (HSPA (heat shock 70kDa) binding protein, cytoplasmic cochaperone 1)
- Kit (Kit proto-oncogene receptor tyrosine kinase)
- Mad2l2 (MAD2 mitotic arrest deficient-like 2)
- Sirt1 (sirtuin 1)
- Dazap1 (DAZ associated protein 1)
- Ccna1 (cyclin A1)
- Meig1 (meiosis expressed gene 1)
- Tdrd1 (tudor domain containing 1)
- Patz1 (POZ (BTB) and AT hook containing zinc finger 1)
- Akap9 (A kinase anchor protein 9)
- Tdrd6 (tudor domain containing 6)
- Lhcgr (luteinizing hormone/choriogonadotropin receptor)
- Lmtk2 (lemur tyrosine kinase 2)
- Rxrb (retinoid X receptor beta)
- Piwil1 (piwi-like RNA-mediated gene silencing 1)
- Sox30 (SRY (sex determining region Y)-box 30)
- Hook1 (hook microtubule tethering protein 1)
- Klhl10 (kelch-like 10)
